Organism: Homo sapiens
Source: miEAA, miRWalk Diseases mature

microRNAs (1):
hsa-miR-137-3p

microRNA set: Oligodendroglioma
